# ICE2 (interactor of little elongation complex ELL subunit 2)

Organism: Homo sapiens
Source: TransmiR v3, ChIP-seq

Level 1: binding at a predicted promoter (4):
- hsa-mir-12136
- hsa-mir-3124
- hsa-mir-5087
- hsa-mir-6077

Level 2: binding at a promoter supported by high-throughput data (2):
hsa-mir-5187, hsa-mir-4485
